mitochondrial transmembrane transport
Nakaseomyces glabratus CBS 138, Gene Ontology annotations

The process in which a solute is transported from one side of a membrane to the other into, out of or within a mitochondrion.

Identifier: GO:1990542
Parent terms: is a mitochondrial transport; is a transmembrane transport
Child terms with annotated genes: import into the mitochondrion (1)
Aspect: biological process
Evidence codes: IEA electronic annotation

Genes annotated directly (1):
- CAGL0F08305g: acts upstream of or within, IEA

Further genes annotated to more specific terms (1):
CAGL0I05720g
